anterograde axonal protein transport (GO:0099641)
Mus musculus, miEAA, GO Annotations indirect mature

microRNAs (35):
- mmu-miR-105
- mmu-miR-124-3p
- mmu-miR-129-5p
- mmu-miR-150-5p
- mmu-miR-15a-5p
- mmu-miR-17-5p
- mmu-miR-181a-5p
- mmu-miR-1971
- mmu-miR-1981-5p
- mmu-miR-26a-5p
- mmu-miR-290a-5p
- mmu-miR-291a-3p
- mmu-miR-292a-5p
- mmu-miR-294-3p
- mmu-miR-295-3p
- mmu-miR-301b-3p
- mmu-miR-302a-3p
- mmu-miR-302b-3p
- mmu-miR-302d-3p
- mmu-miR-30e-5p
- mmu-miR-3110-5p
- mmu-miR-324-3p
- mmu-miR-340-5p
- mmu-miR-344d-3p
- mmu-miR-344e-3p
- mmu-miR-34b-5p
- mmu-miR-362-5p
- mmu-miR-410-3p
- mmu-miR-425-5p
- mmu-miR-5101
- mmu-miR-5125
- mmu-miR-5127
- mmu-miR-758-3p
- mmu-miR-7b-5p
- mmu-miR-9-5p
